Organism: Homo sapiens
Source: Harmonizome dataset PFOCR Pathway Figure Associations 2024
Set type: pathway
Association: protein-pathway associations extracted from figures in published literature
Measurement: association by literature curation

Genes (7):
- APOE (apolipoprotein E)
- CD36 (CD36 molecule (CD36 blood group))
- FAS (Fas cell surface death receptor)
- LDLR (low density lipoprotein receptor)
- LRP1 (LDL receptor related protein 1)
- NFKBIL1 (NFKB inhibitor like 1)
- TREM2 (triggering receptor expressed on myeloid cells 2)

Gene list: PMC10514522__F3
Lipid metabolism in microglia in the inflammatory state (Pathway Figure Optical Character Recognition, )
Study: PMC10514522
Link: https://pfocr.wikipathways.org/figures/PMC10514522__F3.html
